Organism: Danio rerio
Source: Gene Ontology annotations
Aspect: biological process
Evidence codes: IDA direct assay; ISS sequence or structural similarity

Genes annotated directly (3):
- glra1 (glycine receptor, alpha 1): involved in, ISS
- hvcn1 (hydrogen voltage gated channel 1): involved in, ISS
- mtf1 (metal-regulatory transcription factor 1): acts upstream of or within, IDA PMID:24751692

GO term: cellular response to zinc ion
Any process that results in a change in state or activity of a cell (in terms of movement, secretion, enzyme production, gene expression, etc.) as a result of a zinc ion stimulus.
Identifier: GO:0071294
Synonyms: cellular response to zinc
Parent terms: is a response to zinc ion; is a cellular response to metal ion
